Organism: Homo sapiens
Source: Probes & Drugs

Targets (10):
- HPGD (15-hydroxyprostaglandin dehydrogenase): biochemical pActivity 4.55
- MAPK1 (mitogen-activated protein kinase 1): biochemical pActivity 4.5
- GRM5 (glutamate metabotropic receptor 5): antagonist; biochemical pActivity 6.9
- KDM4E (lysine demethylase 4E): biochemical pActivity 4.5
- HDAC6 (histone deacetylase 6): biochemical pActivity 6.05
- ALOX15 (arachidonate 15-lipoxygenase): biochemical pActivity 4.5
- SMN1 (survival of motor neuron 1, telomeric): biochemical pActivity 4.95
- TP53 (tumor protein p53): biochemical pActivity 5.1
- ALDH1A1 (aldehyde dehydrogenase 1 family member A1): biochemical pActivity 4.75
- FBXO3 (F-box protein 3): biochemical pActivity 4.7

Compound: ACDPP
